Organism: Homo sapiens
Source: Enrichr library BioPlanet 2019
Set type: genes taking part in a curated pathway
Resource: https://tripod.nih.gov/bioplanet/

Genes (192):
MC4R, CXCL3, CCL25, F2R, C3, QRFP, CXCR5, CCL19, CXCL9, GALR1, FPR2, KISS1, CXCL5, SSTR2, PPBP, SSTR5, EDNRA, CCL4, CCL16, CXCL1, GPER1, CCK, HCRT, NPSR1, KISS1R,
AVPR1A, F2RL2, CXCR6, CCR3, F2, INSL5, NPBWR2, CXCL10, CCR2, APP, FPR1, C5AR2, CXCL8, CCR4, PPY, MC5R, SAA1, UTS2B, EDN1, GHSR, PYY, GNRHR, NTSR1, KNG1, PROK1,
CCL3, ACKR1, PROK2, RXFP1, CXCL12, ACKR4, CCL20, C5, HEBP1, NTSR2, OXTR, EDN3, BDKRB2, TSHR, CCR5, SST, RXFP4, ANXA1, CCL7, CCR9, CXCL13, MC3R, NPY2R, NMU, NPFFR1,
GAL, CXCR4, XCR1, APLNR, NPS, CCL28, NPFFR2, NMS, MCHR1, MLN, OPRD1, CXCL6, CCL22, POMC, NPFF, TACR1, GRP, PENK, CXCR1, CCR6, CCR7, NPBWR1, NTS, PMCH, TRH,
NPY1R, NMUR1, AGTR1, RLN2, LHCGR, C5AR1, FPR3, CCR1, UTS2R, AGT, TACR2, GAST, ACKR3, AVPR2, PRLHR, CCR10, OPRK1, ACKR2, NPY5R, BRS3, MLNR, INSL3, XCL1, EDNRB, CCL11,
PROKR1, CX3CL1, TAC3, MC1R, CCL27, C3AR1, NPY4R, MC2R, CCKAR, CXCL2, FSHR, SSTR4, OPRM1, NMBR, PF4, CXCL11, CCL5, CXCR2, TRHR, AVP, AGTR2, CCL23, HCRTR1, CX3CR1, CCKBR,
F2RL1, GHRL, GRPR, PNOC, CCR8, XCL2, EDN2, RXFP3, TAC4, UTS2, NPW, QRFPR, NMUR2, GALR2, PROKR2, GALR3, SSTR3, RLN3, NMB, APLN, CXCR3, CCL3L1, ATP8A1, RXFP2, AVPR1B,
CXCL16, HCRTR2, SSTR1, BDKRB1, NPB, PDYN, CCL17, OXT, MCHR2, CCL2, PRLH, NPY, TAC1, F2RL3, TACR3, CCL21, OPRL1

Gene list: Peptide G-protein coupled receptors
